skin cancer
Rattus norvegicus, Rat Genome Database disease ontology annotations

An integumentary system cancer located in the skin that is the uncontrolled growth of abnormal skin cells.

Identifier: DOID:4159
Synonyms: cancer of skin; cancer of the skin; CA - skin cancer; malignant neoplasm of skin; melanoma and non-melanoma skin cancer; skin cancers
Parent terms: is a integumentary system cancer; is a Skin Neoplasms
Child terms with annotated genes: sweat gland cancer (2); skin carcinoma (171); skin melanoma (56)
Evidence codes: ISO sequence orthology; ISS sequence or structural similarity

Genes annotated directly (8):
- Anxa7 (annexin A7): ISO PMID:17708571
- Atr (ATR checkpoint kinase): ISO from ClinVar PMID:21228398
- Chuk (component of inhibitor of nuclear factor kappa B kinase complex): ISO PMID:21755017
- Crkl (CRK like proto-oncogene, adaptor protein): ISO PMID:16391854
- Msh6 (mutS homolog 6): ISO from ClinVar PMID:26845104
- Pml (PML nuclear body scaffold): severity, ISO PMID:19058256
- Snai1 (snail family transcriptional repressor 1): ISS from MouseDO
- Srsf6 (serine and arginine rich splicing factor 6): ISO PMID:24440982

Further genes annotated to more specific terms (216):
Abi3bp, Acaa2, Acadl, Adam23, Aff4, Agt, Alcam, Alyref, Arhgap44, Arid5b, Arpc1b, Asip, Atf2, Atp5pb, Bap1, Basp1, Birc2, Bnc2, Braf, Brca2, C1qa, C1qtnf1, Cav1, Ccdc152, Ccl2,
Ccnh, Cd40, Cd68, Cdk4, Cdkn2a, Chaf1b, Chchd7, Chd3, Chek2, Chga, Clptm1l, Cnr1, Coa3, Coa7, Creb1, Creb5, Crnkl1, Cspg4, Ctcf, Ctla4, Ctnnb1, Dclre1a, Dcp1b, Ddr1, Ddx5,
Dhx15, Dio2, Dnmt3b, Dsc2, Dusp10, Edn1, Elk3, Eml1, Erbb2, Fam234a, Fanca, Fancd2, Farp1, Fat1, Fbxw7, Fgf10, Fgfr3, Fmo2, Fnbp1l, Fscn1, Fyn, Galnt15, Gjb6, Gli1, Gli2,
Gpx1, Gpx8, Grm1, Grm5, Gstm1, Gstt1, Gtf2i, Hhip, Hif1a, Hras, Icam1, Idh1, Ift88, Igf2bp1, Igf2bp2, Il6, Inpp4a, Irs4, Irx1, Jmjd6, Jun, Knstrn, Krt17, Krt5, Lats1,
Lef1, Lgr5, Litaf, Lman1, Lpl, Lrig3, Lrrc56, Lrrcc1, Ltbp1, Marchf9, Marcksl1, Mc1r, Mex3a, Mgat5, Mir21, Mitf, Mmp1, Mmp11, Mmp2, Mmp9, Mpped1, Mre11, Myc, Mycn, Myh9,
Naip6, Nlrp1a, Nnmt, Nodal, Notch1, Notch2, Nras, Nudcd1, Nxn, Oca2, Ogg1, Oscp1, Palm, Pax6, Pdcd4, Peli2, Pik3ca, Plag1, Pnma1, Polh, Pot1, Ppp6c, Procr, Ptch1, Ptch2,
Pten, Pth, Ptpn14, Pycr2, Rab28, Rac3, Rasa1, Rb1, Rbp1, Rgcc, Rock1, Rpe65, Runx1t1, Scamp5, Setbp1, Sh3bp4, Shh, Shox2, Slc38a12, Slc45a2, Slc7a2, Slc9d1, Slco2a1, Smo, Snora75,
Sobp, Sox18, Sox4, Spa17, Spon2, Srgap1, Ssr3, Stat3, Stk11, Stmn1, Sufu, Synj1, Tbx1, Tbx3, Tert, Tgfb2, Tgfbr1, Tgs1, Tm4sf1, Tmem170a, Tmem176b, Tmem19, Tmem217, Tp53, Tp73,
Tril, Tspan31, Tuba1a, Tyr, Ubac2, Ust, Vash2, Vcan, Vdr, Vps37d, Wbp1l, Whr1, Xpa, Xrcc3, Xrcc5, Xrcc6
